microRNA set: endocytic vesicle (GO:0030139)
Species: Homo sapiens
Database: miEAA, GO Annotations indirect mature

microRNAs (1047):
hsa-miR-4283, hsa-miR-526a-5p, hsa-miR-4687-5p, hsa-miR-519c-3p, hsa-miR-548ap-3p, hsa-miR-5197-3p, hsa-miR-6736-5p, hsa-miR-3688-5p, hsa-miR-6771-3p, hsa-miR-586, hsa-miR-3142, hsa-miR-766-5p, hsa-miR-4731-3p, hsa-miR-6746-5p, hsa-miR-711, hsa-miR-4657, hsa-miR-764, hsa-miR-378a-5p, hsa-miR-548as-3p, hsa-miR-27b-3p, hsa-miR-6790-5p, hsa-miR-6890-5p, hsa-miR-373-5p, hsa-miR-188-3p, hsa-miR-6777-5p,
hsa-miR-625-5p, hsa-miR-497-5p, hsa-miR-944, hsa-miR-345-3p, hsa-miR-1292-5p, hsa-miR-1236-3p, hsa-miR-6085, hsa-miR-6131, hsa-miR-3199, hsa-miR-548az-5p, hsa-miR-6732-3p, hsa-miR-6515-5p, hsa-miR-4652-5p, hsa-miR-548x-5p, hsa-miR-4698, hsa-miR-146b-5p, hsa-miR-518d-5p, hsa-miR-6732-5p, hsa-miR-6134, hsa-miR-544b, hsa-miR-1276, hsa-miR-6891-5p, hsa-miR-513a-3p, hsa-miR-4795-3p, hsa-miR-1294,
hsa-miR-548aj-5p, hsa-miR-379-5p, hsa-miR-3529-5p, hsa-miR-1205, hsa-miR-3666, hsa-miR-7157-5p, hsa-miR-548am-3p, hsa-miR-3139, hsa-miR-6788-5p, hsa-miR-4423-3p, hsa-miR-185-5p, hsa-miR-3973, hsa-miR-5193, hsa-miR-16-5p, hsa-miR-449b-5p, hsa-miR-4293, hsa-miR-6739-5p, hsa-miR-203b-3p, hsa-miR-424-5p, hsa-miR-374b-5p, hsa-miR-6801-5p, hsa-miR-3667-3p, hsa-miR-5586-3p, hsa-miR-6894-5p, hsa-miR-620,
hsa-miR-182-5p, hsa-miR-3924, hsa-miR-4735-3p, hsa-miR-548x-3p, hsa-miR-3611, hsa-miR-1266-3p, hsa-miR-5571-5p, hsa-miR-30d-3p, hsa-miR-1178-3p, hsa-miR-6870-5p, hsa-miR-3663-3p, hsa-miR-377-5p, hsa-miR-645, hsa-miR-3153, hsa-miR-1293, hsa-miR-4751, hsa-miR-455-3p, hsa-miR-17-5p, hsa-miR-6772-5p, hsa-miR-627-3p, hsa-miR-3913-3p, hsa-miR-429, hsa-miR-129-5p, hsa-miR-4295, hsa-miR-6510-3p,
hsa-miR-612, hsa-miR-1289, hsa-miR-6499-3p, hsa-miR-516b-5p, hsa-miR-7109-3p, hsa-miR-4306, hsa-miR-548k, hsa-miR-3689a-3p, hsa-miR-2116-3p, hsa-miR-4320, hsa-miR-523-5p, hsa-miR-5189-5p, hsa-miR-4512, hsa-miR-4667-5p, hsa-miR-571, hsa-miR-2115-5p, hsa-miR-6838-5p, hsa-let-7e-5p, hsa-miR-3692-3p, hsa-miR-6840-3p, hsa-miR-6766-5p, hsa-miR-219a-2-3p, hsa-miR-6893-5p, hsa-miR-4658, hsa-miR-302c-5p,
hsa-miR-155-3p, hsa-miR-7113-3p, hsa-miR-491-5p, hsa-miR-4632-3p, hsa-miR-6780b-5p, hsa-miR-557, hsa-miR-4251, hsa-miR-4747-5p, hsa-miR-548t-3p, hsa-miR-1185-5p, hsa-miR-6774-5p, hsa-miR-6077, hsa-miR-1193, hsa-miR-302e, hsa-miR-4438, hsa-miR-3192-5p, hsa-miR-6845-3p, hsa-miR-6859-3p, hsa-miR-486-5p, hsa-miR-526b-3p, hsa-miR-20a-5p, hsa-miR-329-3p, hsa-miR-4789-5p, hsa-miR-6853-3p, hsa-miR-4489,
hsa-miR-6076, hsa-miR-3663-5p, hsa-miR-500a-5p, hsa-miR-4639-3p, hsa-miR-550a-5p, hsa-miR-6800-3p, hsa-miR-924, hsa-miR-5008-5p, hsa-miR-302d-3p, hsa-miR-3646, hsa-miR-4500, hsa-miR-204-5p, hsa-miR-6165, hsa-miR-185-3p, hsa-miR-1914-5p, hsa-miR-6760-5p, hsa-miR-7977, hsa-miR-33a-5p, hsa-miR-8084, hsa-miR-6512-3p, hsa-miR-583, hsa-miR-492, hsa-miR-1538, hsa-miR-4745-3p, hsa-miR-212-3p,
hsa-miR-4769-5p, hsa-miR-4433a-5p, hsa-miR-6872-3p, hsa-miR-432-3p, hsa-miR-302c-3p, hsa-miR-4294, hsa-miR-335-3p, hsa-miR-6860, hsa-miR-1226-3p, hsa-miR-1247-3p, hsa-miR-5186, hsa-miR-548ah-3p, hsa-miR-3929, hsa-miR-6818-5p, hsa-miR-483-5p, hsa-miR-16-1-3p, hsa-miR-193b-3p, hsa-miR-6776-5p, hsa-miR-4753-3p, hsa-miR-6843-3p, hsa-miR-6836-3p, hsa-miR-4759, hsa-miR-7110-3p, hsa-miR-520d-3p, hsa-miR-4650-3p,
hsa-miR-542-3p, hsa-miR-24-3p, hsa-miR-1-3p, hsa-miR-335-5p, hsa-miR-3652, hsa-miR-6883-5p, hsa-miR-181d-3p, hsa-miR-1255b-2-3p, hsa-miR-3117-3p, hsa-miR-4691-5p, hsa-miR-302a-5p, hsa-miR-148a-5p, hsa-miR-4635, hsa-miR-3907, hsa-miR-6777-3p, hsa-miR-1908-5p, hsa-miR-214-3p, hsa-miR-4732-3p, hsa-miR-3925-3p, hsa-miR-93-5p, hsa-miR-4284, hsa-miR-7156-3p, hsa-miR-578, hsa-miR-1263, hsa-miR-6851-5p,
hsa-miR-302b-3p, hsa-miR-607, hsa-miR-4693-3p, hsa-miR-3202, hsa-miR-6817-3p, hsa-miR-1224-5p, hsa-miR-6876-5p, hsa-miR-561-5p, hsa-miR-193b-5p, hsa-miR-6735-3p, hsa-let-7f-2-3p, hsa-miR-221-5p, hsa-miR-4760-3p, hsa-miR-6892-3p, hsa-miR-629-3p, hsa-miR-5706, hsa-miR-507, hsa-miR-4735-5p, hsa-miR-6806-5p, hsa-miR-664a-3p, hsa-miR-8083, hsa-miR-33b-3p, hsa-miR-513c-3p, hsa-miR-128-1-5p, hsa-miR-3664-5p,
hsa-miR-215-5p, hsa-miR-5192, hsa-miR-3179, hsa-miR-1185-1-3p, hsa-miR-6865-3p, hsa-miR-676-5p, hsa-miR-27a-3p, hsa-miR-3160-3p, hsa-miR-6842-3p, hsa-let-7d-5p, hsa-miR-15b-5p, hsa-miR-6721-5p, hsa-miR-8065, hsa-miR-520g-3p, hsa-miR-6748-5p, hsa-miR-3941, hsa-miR-598-3p, hsa-miR-30c-1-3p, hsa-miR-369-3p, hsa-miR-4273, hsa-miR-548ac, hsa-miR-4749-5p, hsa-miR-1270, hsa-miR-6511a-5p, hsa-miR-301b-3p,
hsa-miR-6821-3p, hsa-miR-3672, hsa-miR-3116, hsa-miR-6516-5p, hsa-miR-4445-5p, hsa-miR-141-3p, hsa-miR-5687, hsa-miR-1252-3p, hsa-miR-588, hsa-miR-4795-5p, hsa-miR-5699-5p, hsa-miR-7160-5p, hsa-miR-125a-3p, hsa-miR-6837-5p, hsa-miR-4740-3p, hsa-miR-20b-5p, hsa-miR-412-3p, hsa-miR-6793-3p, hsa-miR-125a-5p, hsa-miR-3169, hsa-miR-144-3p, hsa-miR-4793-3p, hsa-miR-1273h-5p, hsa-miR-6807-5p, hsa-miR-483-3p,
hsa-miR-4491, hsa-miR-6796-5p, hsa-miR-761, hsa-miR-520c-3p, hsa-miR-4747-3p, hsa-miR-153-3p, hsa-miR-301a-3p, hsa-miR-22-3p, hsa-miR-365b-5p, hsa-miR-4309, hsa-miR-4497, hsa-miR-23b-3p, hsa-miR-519b-5p, hsa-miR-6768-5p, hsa-miR-362-3p, hsa-miR-7156-5p, hsa-miR-3679-5p, hsa-miR-3689d, hsa-miR-5694, hsa-miR-552-3p, hsa-miR-4443, hsa-miR-665, hsa-miR-615-3p, hsa-miR-548h-3p, hsa-miR-520b-3p,
hsa-miR-139-3p, hsa-miR-6779-3p, hsa-miR-6785-5p, hsa-miR-1238-3p, hsa-miR-6753-3p, hsa-miR-6731-3p, hsa-miR-374a-5p, hsa-miR-132-3p, hsa-miR-3691-3p, hsa-miR-361-5p, hsa-miR-208a-5p, hsa-miR-548av-3p, hsa-miR-197-5p, hsa-miR-4799-5p, hsa-miR-6133, hsa-miR-3619-5p, hsa-miR-4786-3p, hsa-miR-3074-5p, hsa-miR-136-5p, hsa-miR-149-3p, hsa-miR-4761-5p, hsa-miR-3606-3p, hsa-miR-3668, hsa-miR-6739-3p, hsa-miR-760,
hsa-miR-3176, hsa-miR-194-3p, hsa-miR-200a-3p, hsa-let-7f-5p, hsa-miR-1183, hsa-miR-6130, hsa-miR-6832-3p, hsa-miR-4267, hsa-miR-8054, hsa-miR-5010-5p, hsa-miR-7152-3p, hsa-miR-29b-2-5p, hsa-miR-3173-3p, hsa-miR-8053, hsa-miR-4287, hsa-miR-6895-5p, hsa-miR-5580-3p, hsa-miR-506-3p, hsa-miR-3927-3p, hsa-miR-8069, hsa-miR-1303, hsa-miR-1271-3p, hsa-miR-574-5p, hsa-miR-6508-3p, hsa-miR-4296,
hsa-miR-520h, hsa-miR-4742-3p, hsa-miR-219b-3p, hsa-miR-4520-2-3p, hsa-miR-33b-5p, hsa-miR-205-5p, hsa-miR-3152-5p, hsa-miR-1285-3p, hsa-miR-466, hsa-miR-127-5p, hsa-miR-1275, hsa-miR-3918, hsa-miR-6858-5p, hsa-miR-564, hsa-miR-338-3p, hsa-miR-150-5p, hsa-miR-6855-5p, hsa-miR-532-3p, hsa-miR-4268, hsa-miR-298, hsa-miR-1296-5p, hsa-miR-495-5p, hsa-miR-92b-3p, hsa-miR-3187-5p, hsa-miR-6722-3p,
hsa-miR-3187-3p, hsa-let-7i-5p, hsa-miR-196a-5p, hsa-miR-551b-5p, hsa-miR-670-5p, hsa-miR-3150b-5p, hsa-miR-3155b, hsa-miR-942-5p, hsa-miR-324-3p, hsa-miR-890, hsa-miR-484, hsa-miR-548bb-3p, hsa-miR-4522, hsa-miR-1262, hsa-miR-522-5p, hsa-miR-8485, hsa-miR-4280, hsa-miR-106a-3p, hsa-miR-6810-5p, hsa-miR-6833-5p, hsa-miR-135b-5p, hsa-miR-338-5p, hsa-miR-371a-5p, hsa-miR-4298, hsa-miR-5693,
hsa-miR-4665-5p, hsa-miR-4310, hsa-miR-3190-3p, hsa-miR-5689, hsa-miR-4775, hsa-miR-5787, hsa-miR-6799-5p, hsa-miR-4307, hsa-miR-5089-5p, hsa-miR-8066, hsa-miR-519b-3p, hsa-miR-6127, hsa-miR-3148, hsa-miR-651-3p, hsa-miR-765, hsa-miR-4534, hsa-miR-649, hsa-miR-25-3p, hsa-miR-1264, hsa-miR-4677-5p, hsa-miR-183-5p, hsa-miR-891a-3p, hsa-miR-106a-5p, hsa-miR-196a-3p, hsa-miR-515-5p,
hsa-miR-663a, hsa-miR-21-5p, hsa-miR-6510-5p, hsa-miR-7152-5p, hsa-miR-548ae-3p, hsa-miR-519a-3p, hsa-miR-511-3p, hsa-miR-4656, hsa-miR-548g-3p, hsa-miR-5587-5p, hsa-miR-6745, hsa-miR-2681-3p, hsa-miR-8089, hsa-miR-6778-5p, hsa-miR-4258, hsa-miR-1250-3p, hsa-miR-5691, hsa-miR-10a-3p, hsa-miR-4252, hsa-miR-6832-5p, hsa-miR-200c-3p, hsa-miR-3143, hsa-miR-6831-5p, hsa-miR-200b-3p, hsa-miR-124-3p,
hsa-miR-8064, hsa-miR-6880-5p, hsa-miR-4802-5p, hsa-miR-4316, hsa-miR-363-5p, hsa-miR-605-3p, hsa-miR-8067, hsa-miR-6805-3p, hsa-miR-340-5p, hsa-miR-619-5p, hsa-miR-5001-3p, hsa-miR-5196-5p, hsa-miR-4716-5p, hsa-miR-4319, hsa-miR-4533, hsa-miR-508-3p, hsa-miR-6516-3p, hsa-miR-744-5p, hsa-miR-5010-3p, hsa-miR-6808-5p, hsa-miR-548d-3p, hsa-miR-122-5p, hsa-miR-6864-3p, hsa-miR-153-5p, hsa-miR-4469,
hsa-miR-6780a-3p, hsa-miR-3165, hsa-miR-519e-5p, hsa-miR-3150b-3p, hsa-miR-5739, hsa-miR-4643, hsa-miR-214-5p, hsa-miR-196b-5p, hsa-miR-4786-5p, hsa-miR-371b-5p, hsa-miR-4496, hsa-miR-1827, hsa-miR-5698, hsa-miR-520e-3p, hsa-miR-4265, hsa-miR-7846-3p, hsa-miR-30b-3p, hsa-miR-1914-3p, hsa-miR-4776-3p, hsa-miR-195-5p, hsa-miR-1265, hsa-miR-452-3p, hsa-miR-4468, hsa-miR-2682-5p, hsa-miR-448,
hsa-miR-6878-5p, hsa-miR-6720-5p, hsa-miR-7-1-3p, hsa-miR-6792-3p, hsa-miR-222-5p, hsa-miR-8079, hsa-miR-519a-5p, hsa-miR-3124-3p, hsa-miR-5003-3p, hsa-miR-1910-3p, hsa-miR-6759-5p, hsa-miR-519c-5p, hsa-miR-6856-5p, hsa-miR-106b-5p, hsa-miR-6873-5p, hsa-miR-30e-3p, hsa-miR-4701-3p, hsa-miR-6720-3p, hsa-miR-3685, hsa-miR-526b-5p, hsa-miR-4801, hsa-miR-1271-5p, hsa-miR-6844, hsa-miR-3122, hsa-miR-1277-5p,
hsa-miR-26a-2-3p, hsa-miR-4651, hsa-miR-1228-3p, hsa-miR-135a-5p, hsa-miR-3612, hsa-miR-6787-5p, hsa-miR-4685-3p, hsa-miR-4689, hsa-miR-145-5p, hsa-miR-5584-3p, hsa-miR-548aa, hsa-miR-4326, hsa-miR-6755-5p, hsa-miR-3928-5p, hsa-miR-6857-5p, hsa-miR-431-5p, hsa-miR-6842-5p, hsa-miR-1299, hsa-miR-4478, hsa-miR-6742-3p, hsa-miR-6833-3p, hsa-miR-96-3p, hsa-miR-640, hsa-miR-6888-3p, hsa-miR-4768-5p,
hsa-miR-4723-5p, hsa-miR-28-5p, hsa-miR-4476, hsa-miR-3689c, hsa-miR-6769b-5p, hsa-miR-1178-5p, hsa-miR-4756-3p, hsa-miR-3149, hsa-miR-6514-3p, hsa-miR-4433a-3p, hsa-miR-6715a-3p, hsa-miR-661, hsa-miR-6769a-5p, hsa-miR-4711-3p, hsa-miR-2115-3p, hsa-miR-4262, hsa-miR-4768-3p, hsa-miR-6756-5p, hsa-miR-675-3p, hsa-miR-1185-2-3p, hsa-miR-339-5p, hsa-miR-4778-3p, hsa-miR-543, hsa-miR-27a-5p, hsa-miR-873-3p,
hsa-miR-18b-5p, hsa-miR-548aj-3p, hsa-miR-7843-3p, hsa-miR-5000-5p, hsa-miR-103a-3p, hsa-miR-4271, hsa-miR-6508-5p, hsa-miR-326, hsa-miR-6804-5p, hsa-miR-6847-3p, hsa-miR-4710, hsa-miR-6871-5p, hsa-miR-34a-5p, hsa-miR-4313, hsa-miR-5589-5p, hsa-miR-3194-3p, hsa-miR-3942-3p, hsa-miR-6736-3p, hsa-miR-4282, hsa-miR-4706, hsa-let-7g-5p, hsa-miR-19b-3p, hsa-miR-6767-3p, hsa-miR-518e-5p, hsa-miR-3157-5p,
hsa-miR-548s, hsa-miR-617, hsa-miR-4487, hsa-miR-552-5p, hsa-miR-7153-5p, hsa-miR-18a-3p, hsa-miR-372-3p, hsa-miR-4451, hsa-miR-367-3p, hsa-miR-609, hsa-miR-4453, hsa-miR-3144-5p, hsa-miR-545-5p, hsa-miR-5011-5p, hsa-miR-3184-5p, hsa-miR-3155a, hsa-miR-556-3p, hsa-miR-6873-3p, hsa-miR-6780a-5p, hsa-miR-548z, hsa-miR-382-5p, hsa-miR-600, hsa-miR-3922-3p, hsa-miR-7854-3p, hsa-miR-6848-3p,
hsa-miR-8073, hsa-miR-30a-5p, hsa-miR-6734-5p, hsa-miR-487a-5p, hsa-miR-126-5p, hsa-miR-330-5p, hsa-miR-5692b, hsa-miR-490-3p, hsa-miR-365a-5p, hsa-miR-488-3p, hsa-miR-5002-5p, hsa-miR-936, hsa-miR-140-3p, hsa-miR-10a-5p, hsa-miR-1305, hsa-miR-6867-5p, hsa-miR-129-2-3p, hsa-miR-1915-3p, hsa-miR-670-3p, hsa-miR-3616-5p, hsa-miR-1245b-5p, hsa-miR-1295b-3p, hsa-miR-9-5p, hsa-miR-4686, hsa-miR-377-3p,
hsa-miR-1244, hsa-miR-4773, hsa-miR-3185, hsa-miR-770-5p, hsa-miR-3940-3p, hsa-miR-5195-3p, hsa-miR-6507-5p, hsa-miR-6738-5p, hsa-miR-34b-5p, hsa-miR-3135b, hsa-miR-411-5p, hsa-miR-769-5p, hsa-miR-520c-5p, hsa-miR-6132, hsa-miR-3150a-5p, hsa-miR-6819-3p, hsa-miR-3183, hsa-miR-129-1-3p, hsa-miR-3934-5p, hsa-miR-7111-5p, hsa-miR-4537, hsa-miR-3613-3p, hsa-miR-1260b, hsa-miR-203a-5p, hsa-miR-210-3p,
hsa-miR-509-5p, hsa-miR-5707, hsa-miR-4777-5p, hsa-miR-4774-3p, hsa-miR-4728-5p, hsa-miR-190a-3p, hsa-miR-6734-3p, hsa-miR-218-5p, hsa-miR-155-5p, hsa-miR-6888-5p, hsa-miR-34c-5p, hsa-miR-1296-3p, hsa-miR-3198, hsa-miR-7158-3p, hsa-miR-6868-3p, hsa-let-7c-5p, hsa-miR-642a-5p, hsa-miR-6124, hsa-miR-454-3p, hsa-miR-432-5p, hsa-miR-183-3p, hsa-miR-4765, hsa-miR-128-2-5p, hsa-miR-7515, hsa-miR-3158-5p,
hsa-miR-205-3p, hsa-miR-6881-3p, hsa-miR-4722-5p, hsa-miR-146a-5p, hsa-miR-590-3p, hsa-miR-382-3p, hsa-miR-8060, hsa-miR-4781-3p, hsa-miR-1245a, hsa-miR-519d-5p, hsa-miR-1302, hsa-miR-6791-3p, hsa-miR-372-5p, hsa-miR-4648, hsa-miR-3135a, hsa-miR-4525, hsa-miR-603, hsa-miR-4477a, hsa-miR-608, hsa-miR-6884-5p, hsa-miR-2392, hsa-miR-6779-5p, hsa-miR-10b-5p, hsa-miR-6129, hsa-miR-208b-5p,
hsa-miR-4538, hsa-miR-548m, hsa-miR-211-5p, hsa-miR-548g-5p, hsa-miR-383-3p, hsa-miR-4782-3p, hsa-miR-4713-5p, hsa-miR-659-3p, hsa-miR-519d-3p, hsa-miR-4470, hsa-miR-450a-1-3p, hsa-miR-6797-3p, hsa-miR-589-5p, hsa-miR-331-3p, hsa-miR-6769b-3p, hsa-miR-423-3p, hsa-miR-107, hsa-miR-6847-5p, hsa-miR-148b-3p, hsa-miR-4644, hsa-miR-4450, hsa-miR-26a-5p, hsa-miR-223-5p, hsa-miR-410-3p, hsa-miR-5695,
hsa-miR-26a-1-3p, hsa-miR-105-3p, hsa-miR-638, hsa-miR-4783-5p, hsa-miR-363-3p, hsa-miR-650, hsa-miR-485-5p, hsa-miR-4654, hsa-miR-3609, hsa-miR-4430, hsa-miR-6717-5p, hsa-miR-4701-5p, hsa-miR-1233-5p, hsa-miR-3662, hsa-miR-6764-5p, hsa-miR-198, hsa-miR-939-3p, hsa-miR-6086, hsa-miR-548e-5p, hsa-miR-6869-5p, hsa-miR-6081, hsa-miR-499a-3p, hsa-miR-3120-5p, hsa-miR-4531, hsa-miR-647,
hsa-miR-1976, hsa-miR-128-3p, hsa-miR-6509-3p, hsa-miR-221-3p, hsa-miR-148a-3p, hsa-miR-7-5p, hsa-miR-6826-5p, hsa-miR-30c-5p, hsa-miR-302a-3p, hsa-miR-6829-3p, hsa-miR-130b-3p, hsa-miR-4483, hsa-miR-7110-5p, hsa-miR-7111-3p, hsa-miR-4731-5p, hsa-miR-4672, hsa-miR-660-3p, hsa-miR-4683, hsa-miR-219a-5p, hsa-miR-558, hsa-miR-548aq-3p, hsa-miR-5692a, hsa-miR-2467-5p, hsa-miR-4536-5p, hsa-miR-3650,
hsa-miR-3615, hsa-miR-8063, hsa-miR-30c-2-3p, hsa-miR-4645-3p, hsa-miR-499b-3p, hsa-miR-3146, hsa-miR-6811-3p, hsa-miR-6889-5p, hsa-miR-154-5p, hsa-miR-3132, hsa-miR-143-5p, hsa-miR-6514-5p, hsa-miR-4275, hsa-miR-4684-5p, hsa-miR-8076, hsa-miR-6802-3p, hsa-miR-4431, hsa-miR-8055, hsa-miR-3163, hsa-miR-6748-3p, hsa-miR-1909-3p, hsa-miR-646, hsa-miR-4329, hsa-miR-5004-5p, hsa-miR-1260a,
hsa-miR-423-5p, hsa-miR-373-3p, hsa-miR-4524a-3p, hsa-miR-520a-3p, hsa-miR-376c-3p, hsa-miR-1184, hsa-miR-6893-3p, hsa-miR-6787-3p, hsa-miR-143-3p, hsa-miR-4700-5p, hsa-miR-4480, hsa-miR-8082, hsa-miR-550a-3-5p, hsa-miR-4505, hsa-miR-3620-3p, hsa-miR-6827-3p, hsa-miR-4680-5p, hsa-miR-6825-5p, hsa-miR-1304-3p, hsa-miR-6809-5p, hsa-miR-18a-5p, hsa-miR-181c-5p, hsa-miR-3191-3p, hsa-miR-3170, hsa-miR-6877-5p,
hsa-miR-4784, hsa-miR-5590-5p, hsa-miR-5690, hsa-miR-657, hsa-miR-487b-5p, hsa-miR-186-5p, hsa-miR-2467-3p, hsa-miR-6766-3p, hsa-miR-5697, hsa-miR-7154-3p, hsa-miR-6890-3p, hsa-miR-4482-3p, hsa-miR-3714, hsa-miR-6722-5p, hsa-miR-7847-3p, hsa-miR-141-5p, hsa-miR-7162-3p, hsa-miR-125b-5p, hsa-miR-4458, hsa-miR-449a, hsa-miR-1224-3p, hsa-miR-518f-5p, hsa-miR-4732-5p, hsa-miR-96-5p, hsa-miR-6089,
hsa-miR-320a-3p, hsa-miR-3689b-3p, hsa-miR-340-3p, hsa-miR-6758-5p, hsa-miR-6884-3p, hsa-miR-6809-3p, hsa-miR-6894-3p, hsa-miR-3154, hsa-miR-4257, hsa-miR-5579-3p, hsa-miR-98-5p, hsa-miR-7703, hsa-miR-4695-5p, hsa-miR-4729, hsa-miR-6771-5p, hsa-miR-548c-3p, hsa-miR-3913-5p, hsa-miR-3915, hsa-miR-149-5p, hsa-miR-4772-3p, hsa-miR-548j-3p, hsa-miR-15a-5p, hsa-miR-7106-5p, hsa-miR-4324, hsa-miR-93-3p,
hsa-miR-2276-5p, hsa-miR-3119, hsa-miR-192-5p, hsa-miR-6504-3p, hsa-miR-4649-3p, hsa-miR-361-3p, hsa-miR-4325, hsa-miR-4435, hsa-miR-6513-5p, hsa-miR-7155-5p, hsa-miR-2113, hsa-miR-7151-3p, hsa-miR-23a-3p, hsa-miR-1200, hsa-miR-490-5p, hsa-miR-6515-3p, hsa-miR-3659, hsa-miR-4436b-5p, hsa-miR-4277, hsa-miR-342-3p, hsa-miR-548ay-3p, hsa-miR-940, hsa-miR-5194, hsa-miR-6836-5p, hsa-miR-181b-5p,
hsa-miR-32-5p, hsa-miR-19a-3p, hsa-miR-548t-5p, hsa-miR-197-3p, hsa-miR-1292-3p, hsa-miR-26b-5p, hsa-miR-8052, hsa-miR-4510, hsa-miR-8086, hsa-miR-548av-5p, hsa-miR-708-5p, hsa-miR-6813-5p, hsa-miR-6778-3p, hsa-miR-4725-3p, hsa-miR-33a-3p, hsa-miR-7-2-3p, hsa-miR-766-3p, hsa-miR-767-5p, hsa-miR-6867-3p, hsa-miR-548ah-5p, hsa-miR-4755-3p, hsa-miR-4720-5p, hsa-miR-30a-3p, hsa-miR-199b-3p, hsa-miR-6794-3p,
hsa-miR-6512-5p, hsa-let-7b-5p, hsa-miR-8080, hsa-miR-6877-3p, hsa-miR-1206, hsa-miR-449c-5p, hsa-miR-5692c, hsa-miR-9500, hsa-miR-130b-5p, hsa-miR-580-5p, hsa-miR-613, hsa-miR-8062, hsa-miR-4452, hsa-miR-548at-3p, hsa-miR-92a-3p, hsa-miR-4418, hsa-miR-6757-5p, hsa-miR-6790-3p, hsa-miR-181c-3p, hsa-miR-4719, hsa-miR-504-3p, hsa-miR-370-3p, hsa-miR-192-3p, hsa-miR-4317, hsa-miR-616-3p,
hsa-miR-6886-3p, hsa-miR-181a-5p, hsa-miR-4666a-3p, hsa-miR-4322, hsa-miR-4782-5p, hsa-miR-637, hsa-miR-3605-5p, hsa-miR-4789-3p, hsa-miR-216b-3p, hsa-miR-130a-3p, hsa-miR-6733-5p, hsa-miR-6749-3p, hsa-miR-616-5p, hsa-miR-877-3p, hsa-miR-7107-3p, hsa-miR-4685-5p, hsa-miR-4723-3p, hsa-miR-181a-2-3p, hsa-miR-887-5p, hsa-miR-4303, hsa-miR-5582-5p, hsa-miR-1229-5p, hsa-miR-6715b-3p, hsa-miR-140-5p, hsa-miR-4796-3p,
hsa-miR-31-5p, hsa-miR-548f-5p, hsa-miR-6754-3p, hsa-let-7a-5p, hsa-miR-509-3-5p, hsa-miR-3140-3p, hsa-miR-181d-5p, hsa-miR-508-5p, hsa-miR-4289, hsa-miR-374a-3p, hsa-miR-3128, hsa-miR-6849-3p, hsa-miR-6783-5p, hsa-miR-3129-5p, hsa-miR-27b-5p, hsa-miR-6806-3p, hsa-miR-199a-3p, hsa-miR-4726-3p, hsa-miR-573, hsa-miR-7851-3p, hsa-miR-548n, hsa-miR-6752-5p
